# regulation of t-helper 17 type immune response

Organism: Homo sapiens
Source: Harmonizome dataset GO Biological Process Annotations
Set type: biological process
Association: gene-biological process associations from curated gene annotations
Measurement: association by literature curation

Any process that modulates the frequency, rate or extent of T-helper 17 type immune response. (Gene Ontology, GO_2000316)

Genes (8):
IL23R IL12RB1 PRKCQ IL23A IL4 IL12B NLRP10 FOXP3

Link: http://amigo.geneontology.org/amigo/term/GO:2000316
